Organism: Caenorhabditis elegans
Source: WormEnrichr library Coexpression Predicted GO Molecular Function 2018
Set type: genes predicted for the term from their co-expression with genes already linked to it

Genes (150):
- AC3.5 (Aminopeptidase;Aminopeptidase-like protein AC3.5)
- acl-7 (Phospholipid/glycerol acyltransferase domain-containing protein)
- acox-1.4 (Acyl-coenzyme A oxidase acox-1.4)
- acox-1.6 (Acyl-coenzyme A oxidase)
- adk-1 (Adenosine kinase)
- alh-12 (Aldehyde dehydrogenase domain-containing protein)
- alh-3 (10-formyltetrahydrofolate dehydrogenase)
- alh-4 (Aldehyde dehydrogenase)
- alh-5 (Aldehyde dehydrogenase)
- amt-4 (Ammonium transporter)
- anmt-2 (Nicotinamide N-methyltransferase)
- apy-1 (Apyrase apy-1)
- argn-1 (Arginase)
- asb-2 (ATP synthase F(0) complex subunit B2, mitochondrial)
- asg-2 (putative ATP synthase subunit g 2, mitochondrial)
- asp-5 (Peptidase A1 domain-containing protein)
- atf-4 (Transcription factor atf-4 homolog)
- B0228.7 (S-methyl-5'-thioadenosine phosphorylase)
- B0303.11 (Solute carrier family 12 protein B0303.11)
- bca-1 (Beta carbonic anhydrase 1)
- bcat-1 (Branched-chain-amino-acid aminotransferase, cytosolic)
- best-14 (Bestrophin homolog 14)
- C14H10.3 (Pyridoxal-dependent decarboxylase domain-containing protein 1)
- C18B2.5 (G domain-containing protein)
- C26B9.5 (Serine protease K12H4.7)
- C45E5.1 (Glycerol-3-phosphate phosphatase)
- cah-4 (Alpha-carbonic anhydrase domain-containing protein)
- cbs-1 (Cystathionine beta-synthase cbs-1)
- cdf-2 (Cation efflux protein cytoplasmic domain-containing protein)
- ceeh-1 (Epoxide hydrolase 1)
- ceeh-2 (Epoxide hydrolase 2)
- cept-1 (diacylglycerol cholinephosphotransferase)
- cest-2.2 (Carboxylesterase type B domain-containing protein)
- cpz-2 (cathepsin X)
- csq-1 (Calsequestrin)
- ctl-1 (Catalase-2)
- ctl-2 (Peroxisomal catalase 1)
- ctsa-2 (Carboxypeptidase)
- ctsa-3.1 (Serine carboxypeptidase ctsa-3.1)
- cyn-6 (Peptidyl-prolyl cis-trans isomerase 6)
- cysl-1 (Cysteine synthase 1)
- cysl-2 (Bifunctional L-3-cyanoalanine synthase/cysteine synthase)
- daf-22 (Non-specific lipid-transfer protein-like 2)
- dao-3 (C-1-tetrahydrofolate synthase, cytoplasmic)
- dcar-1 (G-protein coupled receptors family 1 profile domain-containing protein)
- dhcr-24 (Delta(24)-sterol reductase;Delta(24)-sterol reductase homolog dhcr-24)
- dhs-3 (Protein dhs-3)
- dhs-4 (Short-chain dehydrogenase/reductase 3)
- dnj-7 (J domain-containing protein)
- dnpp-1 (Aspartyl aminopeptidase)
- dpyd-1 (Dihydropyrimidine dehydrogenase)
- elo-9 (Elongation of very long chain fatty acids protein)
- elt-7 (Transcription factor elt-7)
- eppl-1 (Ethanolamine-phosphate phospho-lyase homolog 1)
- exc-15 (NADP-dependent oxidoreductase domain-containing protein)
- F07A11.5 (Ribokinase)
- F09E5.3 (Putative deoxyribose-phosphate aldolase)
- F13D11.4 (NAD-dependent epimerase/dehydratase domain-containing protein)
- F32H5.1 (Peptidase C1A papain C-terminal domain-containing protein)
- F35C8.5 (Cholesterol 25-hydroxylase-like protein)
- F56F10.1 (Putative serine protease F56F10.1)
- fard-1 (Fatty acyl-CoA reductase)
- fshr-1 (G-protein coupled receptors family 1 profile domain-containing protein)
- ftn-2 (Ferritin)
- gad-3 (putative aldehyde oxidase gad-3)
- gba-1 (Putative glucosylceramidase 1)
- gcp-2.1 (Glutamate carboxypeptidase 2 homolog)
- gcst-1 (Aminomethyltransferase)
- ges-1 (Gut esterase 1)
- glt-1 (Excitatory amino acid transporter)
- gly-8 (putative N-acetylgalactosaminyltransferase 8)
- gob-1 (Trehalose-phosphatase)
- got-1.2 (Aspartate aminotransferase, cytoplasmic)
- gsnl-1 (Gelsolin-like protein 1)
- gst-10 (Glutathione S-transferase P 10;glutathione transferase)
- gst-36 (putative glutathione S-transferase gst-36)
- gst-42 (putative maleylacetoacetate isomerase)
- gta-1 (putative 4-aminobutyrate aminotransferase, mitochondrial)
- haf-4 (ABC-type antigen peptide transporter)
- haf-9 (ABC-type antigen peptide transporter)
- hgo-1 (Homogentisate 1,2-dioxygenase)
- hmit-1.3 (Proton myo-inositol cotransporter hmit-1.3)
- hpd-1 (4-hydroxyphenylpyruvate dioxygenase)
- hprt-1 (Hypoxanthine phosphoribosyltransferase)
- hyl-2 (Ceramide synthase hyl-2)
- inx-15 (Innexin)
- inx-16 (Innexin-16)
- K07E3.4 (formate--tetrahydrofolate ligase)
- K12H4.7 (Putative serine protease K12H4.7)
- klo-1 (Glycoside hydrolase family 1 protein)
- klp-4 (Kinesin motor domain-containing protein)
- kmo-1 (Kynurenine 3-monooxygenase)
- maoc-1 (MaoC-like domain-containing protein)
- mct-3 (Major facilitator superfamily (MFS) profile domain-containing protein)
- mrp-1 (ABC-type glutathione-S-conjugate transporter)
- mrp-3 (ABC transmembrane type-1 domain-containing protein)
- mxl-3 (Protein mxl-3)
- nas-37 (Zinc metalloproteinase nas-37)
- nhr-8 (Nuclear hormone receptor family member nhr-8)
- nhx-3 (putative Na(+)/H(+) antiporter nhx-3)
- oatr-1 (putative ornithine aminotransferase, mitochondrial)
- pbo-4 (Na(+)/H(+) exchanger protein 7)
- pcp-1 (Putative serine protease pcp-1)
- pcp-2 (Peptidase S28)
- pcp-3 (Peptidase S28)
- pgp-10 (P-GlycoProtein related)
- pgp-3 (Multidrug resistance protein pgp-3)
- pnp-1 (Purine nucleoside phosphorylase)
- prx-1 (Peroxisomal ATPase PEX1)
- prx-5 (TPR_REGION domain-containing protein)
- pyk-2 (Pyruvate kinase)
- qdpr-1 (Dihydropteridine reductase)
- R07E3.1 (Papain family cysteine protease;Pept_C1 domain-containing protein)
- R09F10.1 (Papain family cysteine protease)
- R11F4.1 (putative glycerol kinase)
- rhr-1 (Ammonium transporter AmtB-like domain-containing protein)
- sgk-1 (Serine/threonine-protein kinase sgk-1)
- slc-36.2 (Amino acid transporter transmembrane domain-containing protein)
- smd-1 (S-adenosylmethionine decarboxylase beta chain)
- sulp-8 (STAS domain-containing protein)
- T16G12.1 (Putative aminopeptidase-2)
- T20B3.1 (Choline/carnitine acyltransferase domain-containing protein)
- tba-4 (Tubulin alpha chain)
- tdo-2 (Tryptophan 2,3-dioxygenase)
- tps-2 (Alpha,alpha-trehalose-phosphate synthase;Trehalose-6-phosphate phosphatase C-terminal domain-containing protein)
- twk-25 (Potassium channel domain-containing protein)
- ugt-1 (glucuronosyltransferase)
- ugt-12 (glucuronosyltransferase)
- ugt-13 (glucuronosyltransferase)
- ugt-17 (glucuronosyltransferase)
- ugt-21 (UDP-glucuronosyltransferase)
- ugt-23 (UDP-glucuronosyltransferase)
- ugt-49 (UDP-glucuronosyltransferase)
- ugt-5 (Glucuronosyltransferase;UDP-glucuronosyltransferase)
- ugt-58 (Putative UDP-glucuronosyltransferase ugt-58)
- ugt-6 (UDP-glucuronosyltransferase)
- ugt-7 (glucuronosyltransferase)
- ugt-9 (glucuronosyltransferase)
- upb-1 (Beta-ureidopropionase)
- vem-1 (Protein vem-1)
- vha-11 (V-type proton ATPase subunit C)
- vha-16 (V-type proton ATPase subunit)
- vha-6 (V-type proton ATPase 116 kDa subunit a 3)
- Y32F6B.1 (Solute carrier organic anion transporter family member)
- Y39G8B.1 (NADP-dependent oxidoreductase domain-containing protein)
- Y7A5A.1 (Delta(24)-sterol reductase)
- ZC190.4 (SAM domain-containing protein)
- zipt-2.1 (Zinc transporter ZIP3)
- ZK550.6 (putative phytanoyl-CoA dioxygenase)
- zmp-2 (Matrix metalloproteinase-B)

Gene set: oxidoreductase activity, acting on single donors with incorporation of molecular oxygen, incorporation of two atoms of oxygen (GO:0016702)
